microRNA set: learned vocalization behavior (GO:0098583)
Species: Homo sapiens
Database: miEAA, GO Annotations indirect mature

microRNAs (4):
- hsa-let-7i-5p
- hsa-miR-155-5p
- hsa-miR-335-5p
- hsa-miR-9-3p
